Gene class: Tetrahydrobiopterin biosynthesis
Species: Homo sapiens
Database: Human Protein Atlas

Genes (5):
- PCBD1 (pterin-4 alpha-carbinolamine dehydratase 1)
- PTS (6-pyruvoyltetrahydropterin synthase)
- PCBD2 (pterin-4 alpha-carbinolamine dehydratase 2)
- QDPR (quinoid dihydropteridine reductase)
- GCH1 (GTP cyclohydrolase 1)
